microRNA set: HNRNPUL2
Species: Homo sapiens
Database: miEAA, miRTarBase mature

microRNAs (2):
- hsa-miR-326
- hsa-miR-331-3p
